Organism: Mus musculus
Source: Enrichr library MGI Mammalian Phenotype 2017
Set type: genes associated with a phenotype

Genes (22):
C9ORF142, Bmal1, Btk, Dsg3, Cd22, Tnfsf13b, Fas, Arid3a, Plcg2, Erg, Lta, Lyn, Ighm, Sh3bp2, Zbtb1, Nfkb2, Atp11c, Npy1r, Blnk, Syk, Cd79b, Igh-J

Set: MP:0008190 decreased transitional stage B cell number
